axonal growth cone
Mus musculus, Gene Ontology annotations

The migrating motile tip of a growing nerve cell axon.

Identifier: GO:0044295
Synonyms: axon growth cone
Parent terms: is a growth cone
Aspect: cellular component
Evidence codes: IBA biological aspect of ancestor; IDA direct assay; IEA electronic annotation; ISO sequence orthology; ISS sequence or structural similarity

Genes annotated directly (26):
- Nrxn1 (neurexin I): located in, IDA PMID:12796785
- L1cam (L1 cell adhesion molecule): located in, ISS; ISO
- Flrt3 (fibronectin leucine rich transmembrane protein 3): located in, IDA PMID:24560577
- Taok2 (TAO kinase 2): located in, IDA (part of cerebral cortex neuron; existence overlaps axon extension involved in axon guidance) PMID:22683681
- Shtn1 (shootin 1): is active in, IBA | located in, IDA PMID:23864681; ISO
- Olfm1 (olfactomedin 1): located in, IDA PMID:22923615
- Snap25 (synaptosomal-associated protein 25): located in, ISO PMID:10712642
- Trpv2 (transient receptor potential cation channel, subfamily V, member 2): located in, IDA PMID:20357111
- Cobl (cordon-bleu WH2 repeat): is active in, IBA | located in, IDA PMID:17956734
- Kif5c (kinesin family member 5C): located in, IDA (part of hippocampal neuron) PMID:24286867
- Epha4 (Eph receptor A4): located in, ISO; IEA
- Scn11a (sodium channel, voltage-gated, type XI, alpha): is active in, IDA PMID:22641814
- Myo9a (myosin IXa): is active in, IBA | located in, IDA PMID:27259756
- Kif21a (kinesin family member 21A): located in, ISS; IEA; ISO
- Mapk8ip1 (mitogen-activated protein kinase 8 interacting protein 1): located in, IEA; ISO PMID:10712642
- Hsp90aa1 (heat shock protein 90, alpha (cytosolic), class A member 1): located in, IDA (part of hippocampal neuron; existence overlaps neuron projection development; existence overlaps establishment of cell polarity) PMID:24286867; IEA
- Flna (filamin, alpha): part of, IDA PMID:26157139
- C9orf72 (C9orf72, member of C9orf72-SMCR8 complex): located in, ISS; IEA; ISO
- Hdac5 (histone deacetylase 5): part of, IDA PMID:26157139
- Rtn4r (reticulon 4 receptor): located in, IDA PMID:22923615
- Gpm6a (glycoprotein m6a): is active in, IBA | located in, IDA PMID:21714103
- Fkbp4 (FK506 binding protein 4): located in, ISS; ISO; IEA
- Ptch1 (patched 1): located in, ISO; IEA
- Apc (APC, WNT signaling pathway regulator): located in, IDA PMID:18716223; ISO; IEA
- Hsp90ab1 (heat shock protein 90 alpha (cytosolic), class B member 1): located in, IDA (part of hippocampal neuron; existence overlaps neuron projection development; existence overlaps establishment of cell polarity) PMID:24286867; IEA
- Nin (ninein): located in, IDA PMID:25741725

Genes annotated directly: located in, ISO (19):
Agrn, Boc, Clasp2, Cttn, Cyfip1, Dbn1, Dynlt1b, Kif5b, Limk1, Lrp1, Lrp2, Mapt, Palld, Pard3, Pard6a, Smo, Tiam1, Trak1, Trak2
